# delamination

Organism: Bos taurus
Source: Gene Ontology annotations
Aspect: biological process
Evidence codes: IEA electronic annotation

The process of negative regulation of cell adhesion that results in a cell or sheet of cells splitting off from an existing epithelial sheet.

Genes annotated directly (1):
- AKNA (AT-hook transcription factor): involved in, IEA

Further genes annotated to more specific terms (2):
- ABCA12 (ATP binding cassette subfamily A member 12)
- YTHDF2 (YTH N6-methyladenosine RNA binding protein F2)

Identifier: GO:0060232
Parent terms: is a negative regulation of cell-cell adhesion
Child terms with annotated genes: corneocyte desquamation (1); neuroblast delamination (1); endothelial to hematopoietic transition (1)
